FOXN1 (forkhead box N1)
Homo sapiens, ChEA3 tissue library, adipose

Content: genes co-expressed with the factor in samples of this tissue

Co-expressed genes (300):
OPN1MW AC079355.1 SCRT1 SOHLH1 KNCN EPS8L3 CHRNA4 SCRT2 SPATA31A1 LLNLR-304A6.2 FAM90A27P KCNH4 ZAN PAX2 ODF4 GNG13 USP17L24 USP17L25 USP17L26 ACTL6B GOLGA8G PSMB11 GOLGA6L2 EPHA8 KCNT1
RP11-794P6.2 CGB7 POM121L6P SPATA31A5 AC114783.1 SPMAP2 MUC2 GSX1 RP3-407E4.3 ACTL9 APOC2 CREB3L3 RSPO4 FKBP4P7 KLK15 PLA2G2F MTND5P31 KIR2DL5A INHBC GPR179 SLC22A8 RP11-342M3.2 PROKR2 NXF5 OTX1
SLC34A1 PRR36 RP11-98J23.1 PNMA5 FOXI2 FOXP3 DDX11L16 KLK4 CAPN13 JPH4 GRM4 COL2A1 MUC6 FAM131C CPNE6 TP53TG3E FOXB1 REXO1L6P NPBWR2 GGT3P KRTAP10-10 USP17L14P KCNC1 CACNA1B GRID2IP
MUC4 SLC47A2 KRTAP10-8 HOXB1 CBX1P5 DNM1P31 SLC6A11 RP11-989E6.11 SYT3 KCNJ9 HTR3C CT476828.21 CT476828.5 PGLYRP2 HTR6 CARMIL2 SSX2 ASCL1 TEX13B MUC12 ATP6V0CP1 MUC5B AC026369.1 GRM2 SLC23A1
TMEM179 HCN4 FAM27D1 RP11-823P9.3 OR5BD1P DNM1P34 PAX4 RTP5 GFY OTOG U82671.8 RP11-104H15.12 AC069513.1 IGFN1 RP11-1023L17.2 C10orf71 U82695.5 RP11-75A9.1 ODAD1 PLK5 TULP1 GARIN5B SPATA31E3P CTC-459F4.7 SPATA31B1P
RP11-395L14.13 ZDHHC22 SULT2B1 VRTN MFRP ST8SIA2 B3GNT6 TMEM235 USP17L11 OR10P1 SLC6A3 CARMIL3 EMX1 IL13 ABC13-47488600E17.1 KRTAP10-11 SCGB2B2 MUC3A FBN3 ONECUT1 SLC6A7 GOLGA6L17P FEV CTC-281F24.5 DKKL1
CACNA1F PALM3 KRT42P FGD5P1 AVPR1B GOLGA6L3P KLK14 CELF3 TP53AIP1 SIAH3 RP11-24M17.5 NCAN TMPRSS6 DAO SLC29A4P2 LHFPL4 GNAT1 KRT16P1 CYP11B1 CFAP99 GOLGA6D RTBDN ALG3P1 MUC17 ASIC4
RP11-483E23.2 CROCC2 PRSS27 GPR148 AC009299.4 RP11-404K5.2 KEL RP1L1 ODAD3 LL0XNC01-16G2.1 SALL1P1 CCDC33 PRSS45P CACNG8 GAB4 ACTL11P AC105339.1 PNCK TBC1D27P ACTL7B PRR30 COX6B2 RP11-93M12.1 MAPK4 GOLGA6L6
MTCO2P23 CYP2F1 RP11-797H7.1 DLX4 TTLL8 RP11-599B13.9 P2RX2 GOLGA6L1 ACTL8 AC092933.4 GRIK4 WFIKKN1 SLC12A3 KRTAP10-3 MTND6P8 KRT127P AC008132.13 C3P1 DNAJB8 TMEM91 FAM169BP BSND POM121L3P MSLNL SAXO5
NUTM2HP IGDCC3 RBBP8NL USP17L23 RP11-432M8.5 TUBB4A NXF2B TBX6 GFI1B AQP6 SRRM1P3 CYP2A13 FGF22 IL9RP2 HCG19P C19orf84 RP11-692E14.1 PSORS1C1 WDR38 FAM221B MRE11P1 CCDC27 POM121L7P KLK2 RP11-169D4.4
RP11-632K20.6 REXO1L1P PRRT1 IGLON5 TARM1 SLC28A1 RASGEF1A SDK2 KLHL35 CATSPER1 PLA2G4D DPYSL5 ADGRB1 SACK1C USP17L17 CICP20 RP11-21G15.1 ERVW-2 CATSPERG NR5A1 GPR55 CALB1 B4GALNT3 MUC5AC CASP14
DISP3 SPACA6 CYP2A7P1 KIR2DP1 MPIG6B MAGIX TFAP2D BEGAIN STYXL2 KRT3 LAG3 SLC22A7 KIAA0319 RP11-702C7.2 TEX28 SMTNL1 HAP1 GGT1 MAGEA4 MAB21L4 DBF4B DNM1P50 GABRP LMX1B NAT16
